double-stranded DNA binding (GO:0003690)
Drosophila melanogaster, FlyEnrichr library GO Molecular Function 2018

Set type: genes annotated to a Gene Ontology molecular function

Genes (43):
Aptx, CG3815, cocoon, cwo, dpn, E(spl)m3-HLH, E(spl)m5-HLH, E(spl)m7-HLH, E(spl)m8-HLH, E(spl)mbeta-HLH, E(spl)mdelta-HLH, E(spl)mgamma-HLH, EndoGI, Gen, gkt, Hey, hry, Irbp, kin17, Ku80, lilli, Mau2, Mcm10, mle, Mnn1,
mre11, mrn, Msh6, mtDNA-helicase, mus201, PCID2, PNKP, Pur-alpha, rad50, RPA2, Sidpn, spel1, spn-A, spn-D, sqd, TBPH, Tdg, tos
